Anxiety disease
Homo sapiens, Enrichr library DisGeNET

Set type: genes associated with a disease
Resource: https://www.disgenet.org

Genes (156):
ACSL4 ADCY5 AIP ALDH5A1 ANG ANOS1 ATP1A3 ATXN2 BAZ1B C9orf72 CACNA1A CASR CCNF CDH23 CFAP410 CHCHD10 CHD7 CHMP2B CLIP2 CLN3 CPOX DAO DCTN1 DEAF1 DRD2
DUSP6 ELN EPCAM EPHA4 ERBB4 FAN1 FGF17 FGF8 FGFBP3 FGFR1 FIG4 FLII FMR1 FUS GCH1 GLE1 GM2A GNA11 GNAS GNRH1 GNRHR GPR101 GRN GTF2I GTF2IRD1
HBB HDAC8 HIVEP2 HMBS HNRNPA1 HNRNPH2 HS6ST1 IGF1R IQSEC2 JPH3 KCTD17 KISS1 KISS1R KMT2A KPTN KRAS LIMK1 MAPT MATR3 MECP2 MLH1 MLH3 MSH2 MSH6 MT-CO1
MT-CO2 MT-CO3 MT-ND1 MT-ND4 MT-ND5 MT-ND6 MT-TF MT-TH MT-TL1 MT-TQ MT-TS1 MT-TS2 MT-TW NDP NEFH NEK1 NFIX NIPBL NKX2-1 NSMF OCRL OPTN PAH PAK3 PARK7
PDE11A PDGFB PFN1 PIK3CA PINK1 PMS1 PMS2 PON1 PON2 PON3 PPARGC1A PPM1D PPP2R2B PQBP1 PRKAR1A PRKAR1B PRNP PROK2 PROKR2 PRPH PSEN1 RAD21 RAI1 RFC2 RNF125
SETD5 SGCE SLC6A19 SMC1A SMC3 SOD1 SOX5 SPRY4 SQSTM1 TAC3 TACR3 TAF15 TARDBP TBK1 TBL2 TGFBR2 TMEM106B TOR1A TP53 TREM2 TTC19 UBQLN2 UNC13A USP8 VAPB
VCP VPS13A WAC WDR11 WFS1 XK
